Organism: Homo sapiens
Source: Gene Ontology annotations
Aspect: biological process
Evidence codes: IBA biological aspect of ancestor; IDA direct assay; IEA electronic annotation; IMP mutant phenotype; TAS traceable author statement

Genes annotated directly (9):
- CTBS (chitobiase): involved in, IBA; IEA
- GBA3 (glucosylceramidase beta 3 (gene/pseudogene)): involved in, IDA PMID:26193330
- MAN2B2 (mannosidase alpha class 2B member 2): involved in, IDA PMID:16115860
- MAN2C1 (mannosidase alpha class 2C member 1): involved in, IBA
- MANBA (mannosidase beta): involved in, TAS
- NEU1 (neuraminidase 1): involved in, IMP PMID:8985184; IBA
- NEU2 (neuraminidase 2): involved in, IDA PMID:14613940; IDA PMID:22228546; IDA PMID:26193330; IBA; 1 more
- NEU3 (neuraminidase 3): involved in, IDA PMID:10861246; IBA; IEA
- NEU4 (neuraminidase 4): involved in, IDA PMID:15213228; IBA

Further genes annotated to more specific terms (5):
LCT SI MGAM TREH MGAM2

GO term: oligosaccharide catabolic process
The chemical reactions and pathways resulting in the breakdown of oligosaccharides, molecules with between two and (about) 20 monosaccharide residues connected by glycosidic linkages.
Identifier: GO:0009313
Synonyms: oligosaccharide breakdown; oligosaccharide catabolism; oligosaccharide degradation
Parent terms: is a oligosaccharide metabolic process; is a carbohydrate catabolic process
Child terms with annotated genes: disaccharide catabolic process (5)
